# Greig cephalopolysyndactyly syndrome

Organism: Homo sapiens
Source: Enrichr library Rare Diseases AutoRIF Gene Lists
Set type: genes associated with a disease
Resource: https://amp.pharm.mssm.edu/geneshot/

Genes (37):
ACY1, ARSA, BMP2, BMP6, BOC, CCM2, COL2A1, DLX5, FGF8, GAS1, GCK, GLI1, GLI2, GLI3, GREM1, HIP1, HP, IGFBP1, IHH, INHBA, KIF27, KIF7, KY, MBP, MID1,
PDGFB, PGAM2, PHF12, PTCH1, PTER, PTH, RUNX2, SHH, SMAD1, SUFU, TBX1, TBX5
